Gene set: ZFP281 18757296 ChIP-ChIP E14 Mouse
Species: Mus musculus
Database: Enrichr library ChEA 2022
Study: PMID:18757296
Set type: target genes near binding peaks of a transcription factor in ChIP experiments
Resource: https://maayanlab.cloud/chea3/

Genes (1466):
Aamp, Abce1, Abcf2, Abi2, Abi3, Abr, Abtb2, Acaa2, Acads, Acadvl, Acin1, Acly, Acp6, Acsl5, Actb, Actr1b, Adam15, Adam19, Adamts10, Adamts1, Adcy8, Adh5, Adi1, Adipor2, Aebp2,
Aff3, Aff4, Afmid, Agpat4, Ahdc1, Ak1, Akap8, Akt1s1, Alad, Alg2, Alkbh2, Alkbh5, Alms1, Amh, Anapc5, Ank2, Ankrd6, Anp32a, Anxa6, Anxa9, Ap1g1, Ap1s1, Ap4b1, Ap4s1, Apbb1,
Apbb3, Apex2, Apoc1, Apoe, Aqp11, Aqp3, Arf3, Arf4, Arhgdia, Arhgdig, Arhgef10l, Arhgef15, Arhgef19, Arhgef2, Arhgef4, Arid3a, Arid4b, Arid5b, Arl4c, Armcx2, Arnt, Dok1, Arx, Asb7, Ascl2,
Asgr1, Bnc1, Astn1, Asxl1, Atad2, Atp10d, Atp1a3, Atp2a1, Atp7b, Atxn1, Atxn10, Atxn2, Atxn7l2, Avpi1, B3galt4, B4galt1, B4galt3, B4galt5, Baz1b, Bcam, Bcap31, Bcar1, Bcat2, Bcl11b, Bcl2l11,
Bcl3, Bcl6b, Bcl7a, Bcl9l, Bclaf1, Bdh2, Bdnf, Bhmt2, Bin1, Birc3, Bmf, Bmp4, Bmp7, Bnip3, Bnipl, Brd2, Brip1, Btrc, Bub1b, C1ql4, C1qtnf5, Cabp7, Cachd1, Hpca, Cacna1g,
Cacna1h, Cacna2d2, Cacnb1, Cacnb3, Cacng4, Calm2, Calm3, Calr, Camk1d, Camk2b, Camk2d, Camkv, Camta2, Cand2, Capg, Capn1, Capn5, Capzb, Card10, Cask, Caskin2, Casp8ap2, Casq2, Cbs, Cbx1,
Cbx4, Cbx7, Cbx8, Ccdc102a, Ccdc83, Ccdc97, Ccnd1, Ccnd2, Ccnd3, Ccne1, Ccne2, Ccnl2, Cd151, Cd37, Cd38, Cd52, Cd63, Cd99l2, Cdc42ep4, Cdc42ep5, Cdc42se1, Cdca2, Cdh1, Cdh23, Cdh3,
Cdipt, Cdk2, Cdk4, Cdk5r2, Cdk9, Cdkn1a, Cdkn1c, Cdkn2a, Cdkn2d, Cdr2, Cdx1, Cdx2, Cdyl2, Cerk, Cfl1, Cggbp1, Chchd7, Chd4, Chd9, Chfr, Chrd, Chrnd, Chst2, Cirbp, Cited2,
Cks1b, Clcn6, Cldn3, Cldn4, Cldn6, Clec11a, Clic5, Cln3, Clstn3, Cltc, Cmtm3, Cmtm8, Cnih2, Cnot4, Col18a1, Col1a1, Col25a1, Col2a1, Col5a1, Col5a3, Col6a2, Cops2, Cops3, Cotl1, Cox11,
Cox6b2, Cplx2, Cpne5, Cpne9, Cpt1c, Cpxm1, Cpz, Crabp2, Creb3l4, Crip1, Crip2, Cripto, Crkl, Crlf1, Crlf3, Crmp1, Crtc1, Cryba2, Crybb3, Csde1, Csk, Csnk1a1, Csrp1, Cst3, Ctdsp1,
Ctf1, Ctnnb1, Ctps2, Ctsb, Ctsd, Ctsg, Ctsl, Ctxn1, Cul1, Cuta, Cxadr, Cxxc4, Cyb5b, Cyba, Cyld, Cyp4x1, Dab1, Dach1, Dag1, Daxx, Dbp, Dbx1, Dcdc2a, Dctn5, Dcun1d4,
Ddah2, Ddit3, Ddit4, Ddx31, Ddx5, Ddx50, Ddx6, Dedd, Def6, Des, Dgkz, Dido1, Dkk2, Dlat, Dap3, Dlgap3, Dlgap4, Dlk1, Dll1, Dll3, Dll4, Dmpk, Dmrt1, Dmrtc2, Dmtn, Dnajb12,
Dnajb5, Dnmt3b, Dnmt3l, Dpp10, Dpysl2, Dpysl5, Drc8, Dtl, Dtx1, Dusp1, Dusp16, Dusp26, Dusp4, Dusp6, Dusp8, Dut, Dync1li2, Dynll2, Dynlt3, Dyrk2, Dzip1l, E2f3, E2f4, Ece1, Ecel1,
Eef1a1, Eef1a2, Efhd2, Efna1, Efna4, Egfl7, Egr1, Egr2, Egr3, Ehmt2, Eif1, Eif4a1, Eif4a2, Eif4e2, Eif4ebp1, Eif5, Eif5a, Elavl2, Elavl3, Elf1, Elmo3, Elovl6, Emb, Emilin1, Emx1,
En1, En2, Enah, Eno1, Eno2, Ep300, Hlf, Epha10, Epha2, Epha6, Ephb4, Epn3, Epo, Eras, Erbb3, Ercc1, Espn, Esrra, Etv1, Etv2, Etv5, Etv6, Evx1, Ewsr1, Exosc10,
Ezh2, F11r, F5, Fa2h, Fabp3, Fabp5, Fads2, Fah, Faim2, Fasn, Fblim1, Fbln1, Fbxl14, Fbxl19, Fbxl5, Fbxo15, Fbxo27, Fbxo44, Fbxw11, Fcgrt, Fchsd2, Fev, Fgd1, Fgd2, Fgf10,
Fgf11, Fgf4, Fgfr2, Fgr, Fhod1, Fign, Fignl1, Fjx1, Fkbp10, Fkbp11, Fkbp2, Fkbp4, Fkbp5, Flot1, Fmn1, Folr1, Foxd1, Foxd3, Foxf2, Foxh1, Foxj1, Foxn4, Foxo6, Foxp4, Fras1,
Fscn1, Fst, Fundc1, Fus, Fut7, Fut8, Fut9, Fxyd6, Fxyd7, Fyttd1, Fzd10, Fzd2, Fzd7, G0s2, Gab1, Gabarapl2, Gabbr1, Gabra3, Gabrb2, Gad1, Gadd45g, Galns, Gap43, Gas1, Gas2,
Gata2, Gata3, Gbx2, Gclm, Gcnt2, Gdap1l1, Gdf3, Gdf5, Gdpd5, Gemin4, Gemin7, Gfod1, Gfra1, Ggnbp2, Ghr, Git1, Gja1, Gjb3, Gjb5, Gjd2, Gli1, Glipr2, Glrx, Gltp, Glul,
Gmfg, Gmip, Gnas, Gnb1, Gng13, Gnmt, Gorasp1, Got2, Gpc1, Gpc2, Gpd1, Gpd1l, Gpd2, Gpr162, Gpr173, Gpr19, Gpr21, Gpr35, Gprc5c, Gpx7, Grb7, Grhl2, Grhl3, Gria3, Grik5,
Grin2a, Grina, Grip1, Grm4, Grsf1, Gse1, Gsk3b, Gstp1, Gtf2i, Gtf3c1, Gtpbp6, Guca2a, Gusb, Gypc, Hand2, Hapln2, Has2, Has3, Hbp1, Hcfc1r1, Hck, Hcrtr1, Hdac1, Hdac11, Hdac2,
Hdac5, Hdac8, Hdgf, Hdlbp, Hells, Helz, Hemgn, Herpud1, Hes1, Hes5, Hes7, Hic1, Hic2, Hivep2, Hk2, Hmbox1, Hmg20a, Hmga1, Hmga2, Hmgn2, Hmx3, Homez, Hoxa1, Hoxb1, Hoxb3,
Hoxb6, Hoxc12, Hoxc9, Hps1, Hps5, Hr, Hrh3, Hsd11b2, Hsp90aa1, Hsp90ab1, Hspa12a, Hspa8, Hspb1, Hspb2, Htr1a, Htr5a, Htr6, Hunk, Huwe1, Hvcn1, Icam1, Icos, Id2, Idh1, Idh3b,
Ier2, Ier5l, Ifitm2, Igf2bp1, Igf2bp3, Igfbp2, Igfbp5, Igsf21, Igsf3, Igsf8, Igsf9, Ikbke, Il17b, Il2rg, Ilf3, Ing1, Ing2, Inhbb, Inpp5f, Inppl1, Rif1, Insm1, Insr, Ints6, Irf1,
Irx2, Irx3, Irx5, Itga3, Itga5, Itgal, Itih4, Itih5, Itm2c, Itpk1, Itpka, Itpkc, Jam2, Jarid2, Jph3, Jph4, Jun, Junb, Jup, Katnb1, Kcnb1, Kcnc2, Kcnc3, Kcnd1, Kcnh2,
Kcnip2, Kcnj3, Kcnk13, Kcnmb4, Kcnq2, Kctd13, Khdrbs1, Kif1a, Klc2, Klf16, Klf2, Klf9, Klhdc3, Klhl25, Klhl4, Klhl7, Klhl9, Klk11, Klk13, Mafa, Kpna3, Kpnb1, Kras, Krtcap2, Krtcap3,
Ksr2, Lamc1, Lamc2, Lap3, Lasp1, Lats2, Lbx1, Ldb1, Ldha, Ldhb, Lef1, Lefty2, Lgals7, Lhx1, Lhx5, Lif, Limd2, Limk1, Lin28b, Lmtk3, Lpp, Lrch4, Lrfn1, Lrp1, Lrp5,
Lrrc23, Lrrc42, Lrrc46, Lrrc4b, Lrrc8c, Lrrn2, Lsm11, Luc7l2, Lzts2, Mageb3, Maged1, Maged2, Magi1, Magi3, Man1a2, Map2k7, Map3k1, Map3k12, Map4k4, Mapk11, Mapk4, Mapk7, Mapk8ip2, Mapkapk2, Ebf3, Mapre3,
Marcksl1, Mark4, Masp2, Mast1, Mat2a, Matr3, Pcm1, Mbd2, Mbd6, Mc5r, Mcam, Mcf2l, Mdfic, Mdk, Mdm4, Mef2d, Mesp1, Mfge8, Mfn2, Mib2, Mid1ip1, Midn, Mier1, Mif4gd, Mip,
Mknk2, Mkrn1, Mkx, Mllt10, Mllt11, Mllt6, Mlxipl, Mmd2, Mme, Mmp14, Mmp15, Mmp17, Mmp25, Mmp9, Mnat1, Mos, Mog, Mgat1, Mogat2, Morf4l1, Mov10, Mpp2, Mpzl1, Mrc2, Mrpl23,
Msc, Msh5, Msh6, Msi1, Msi2, Msn, Msra, Msrb2, Msx1, Msx2, Mt3, Mta3, Mtch1, Mtmr4, Mtnr1a, Mtx1, Mxi1, Mxra8, Mybl2, Mybpc2, Mybph, Mycn, Myh10, Myh7, Myl2,
Myl6b, Myl7, Mylip, Myo10, Myo18a, Myo7a, Nab2, Nags, Nans, Napa, Ncf1, Nck2, Ncor2, Ndrg2, Ndrg4, Ndufab1, Ndufb4, Nedd4, Nefl, Neo1, Neurod2, Neurog2, Neurog3, Nf1, Nfam1,
Nfatc1, Nfatc4, Nfib, Nfic, Nfkbil1, Nfyc, Nherf1, Nhsl1, Nkg7, Nkx2-2, Nlgn2, Nlgn3, Nmnat2, Nmu, Nog, Arc, Myc, Nol4, Nostrin, Notch2, Notch3, Notch4, Nova2, Npc1, Npdc1, Nptx1,
Nr1h3, Nr2f1, Nr4a1, Nr4a2, Sf1, Nrp1, Nrtn, Nrxn2, Nsun4, Ntf3, Ntn1, Nufip2, Numbl, Nup153, Nup50, Nup62, Nxph3, Nxph4, Oaz2, Ogfr, Olfml3, Olig2, Onecut3, Opa3, Ophn1,
Id3, Ormdl3, Ostm1, Otub1, Otx1, Otx2, Ovol2, Pabpc4, Pacsin1, Pacsin3, Padi1, Padi3, Padi4, Pafah1b1, Pafah1b3, Paics, Paip2, Palm, Pard6b, Park7, Parvg, Pax2, Pax5, Pax6, Pbx1,
Pbx2, Pbxip1, Pcbp2, Pcbp4, Pcdh1, Pcdh10, Pcdh7, Pcdh8, Pcdhgc4, Pcgf2, Pcmtd2, Pcolce, Pcsk2, Pdcd1, Pde4c, Pde9a, Pdgfa, Pdgfc, Pdgfra, Pdia3, Pdlim3, Pdlim4, Pdpn, Peg10, Pfdn1,
Pfkm, Pfn1, Pgrmc1, Phactr1, Phc1, Phf12, Phf13, Phf21a, Phf23, Phkg2, Phlda2, Phlda3, Pias1, Pias3, Pigp, Pigt, Pik3r1, Pik3r3, Pim1, Pitpnc1, Pkn3, Pkp3, Pla2g10, Pla2g12a, Plaur,
Plcb2, Plcb3, Plcxd1, Plekha2, Plekha4, Plekhb1, Plekhg2, Plekhg5, Plk3, Pllp, Plp2, Pltp, Plxdc2, Pmf1, Pmvk, Pnck, Pnma3, Podn, Podxl, Pogz, Pold3, Polr2a, Polr3e, Pou2f1, Pou5f1,
Ppcs, Ppfibp1, Ppm1a, Ppm1j, Ppp1cc, Ppp1r14a, Ppp1r14b, Ppp1r1b, Ppp1r3b, Ppp1r9b, Ppp2r5b, Ppp3ca, Ppp5c, Prkaca, Prkag2, Prkar1a, Prkce, Prkrip1, Prmt1, Prmt8, Prpf40a, Prpf40b, Prps2, Prr3, Prrg2,
Psd4, Psenen, Psmb8, Psmc1, Psors1c2, Ptbp1, Ptch1, Ptcra, Pter, Ptger4, Ptgis, Ptgs2, Ptk7, Ptma, Ptpn12, Ptpn7, Ptprf, Ptprs, Ptrh2, Purg, Pycr1, Pygb, Qprt, R3hdm1, Rab10,
Rab13, Rab17, Rab1b, Rab20, Rab28, Rab30, Rab3ip, Rab4b, Rab5b, Rab6b, Rabgap1, Rad23b, Rai1, Ralgds, Ralgps2, Rap1gds1, Rap2c, Rasgrp2, Rasgrp4, Rassf5, Rassf7, Rbbp4, Rbbp7, Rbm14, Rbmx,
Rbp1, Rbpms, Rbx1, Rc3h1, Rchy1, Rcor1, Rcor2, Rdh5, Reep2, Rel, Reln, Rem2, Renbp, Rerg, Rexo2, Rffl, Rfwd3, Rgma, Rhbdf1, Rhbdl3, Rhob, Rhobtb3, Rhof, Rhog, Rhpn2,
Ric8b, Rims2, Rin1, Rnasel, Rnd1, Rnf125, Rnf138, Zfp36, Rnf2, Rnf32, Rnf41, Rnf5, Rnf6, Ror1, Rorc, Rpia, Rpl18a, Rpl23a, Rprm, Rps10, Rps6ka1, Rreb1, Rsbn1, Rspo4, Rtkn,
Rtn1, Rtn2, Rtn3, Rtn4rl2, Rusc1, Rybp, Ryr1, S100pbp, Sall1, Sall4, Sash1, Satb2, Sbk1, Sbsn, Scamp5, Scfd2, Scn2b, Scrt1, Scube3, Sdc1, Sdc4, Sec14l1, Sema3f, Sema4a, Sema6a,
Senp1, Senp3, Senp7, Senp8, Serpine1, Serpinh1, Sertad3, Sesn2, Set, Setd1b, Setd3, Setd5, Setd7, Setdb1, Sez6l2, Sfn, Sfxn1, Sgcb, Sgtb, Sh3bgrl3, Sh3bp1, Sh3bp4, Sh3pxd2a, Shc1, Shc4,
Shf, Shkbp1, Shmt2, Shoc2, Sim1, Sin3a, Six4, Six5, Skil, Slc12a5, Slc12a9, Slc16a11, Slc16a6, Slc18a3, Slc25a10, Slc25a12, Slc25a22, Slc25a23, Slc25a36, Slc25a4, Slc26a1, Slc27a1, Slc28a1, Slc29a1, Slc29a4,
Slc2a10, Slc2a3, Slc2a4, Slc2a9, Slc31a2, Slc35d3, Slc35e4, Slc38a4, Slc39a1, Slc39a11, Slc3a2, Slc41a1, Slc44a1, Slc45a3, Slc4a2, Slc4a3, Slc5a11, Slc6a13, Slc6a6, Slc6a7, Slc6a8, Slc6a9, Slc7a9, Slc9a6, Slco4c1,
Slfn5, Slitrk5, Smad4, Smad7, Smarca1, Smarcc2, Smarcd1, Smndc1, Smoc1, Smpdl3b, Smurf1, Snai1, Snap29, Snca, Snrpa, Snrpd3, Sntb2, Snx12, Socs2, Socs3, Socs4, Socs5, Son, Sox11, Sox12,
Sox2, Sox21, Sox4, Sp1, Sp4, Sp7, Sp8, Spag7, Sparc, Spdef, Speg, Spesp1, Spred2, Spred3, Sprn, Spry2, Spsb2, Src, Srebf2, Srf, Srrm1, Srrm2, Ssbp3, Ssbp4, Ssrp1,
St13, St3gal2, St8sia3, Stac2, Stambpl1, Stard10, Stard6, Stat3, Stat6, Stc2, Stk35, Stmn1, Stmn2, Stmn3, Strn, Stx1a, Stxbp2, Sulf2, Sumo3, Susd3, Susd4, Suz12, Svil, Syn1, Sync,
Syngr3, Synj2, Sypl2, Syt14, Syt3, Syt8, Tac4, Taf12, Taf15, Taf9b, Tagln2, Tap2, Tas1r1, Tbc1d1, Tbc1d13, Tbcc, Tbkbp1, Tbl1x, Tbl1xr1, Tbx3, Tcea3, Tceal5, Tceal8, Tcf25, Tcf3,
Tcf4, Tcf7l2, Tead2, Tesc, Tfg, Tfrc, Tgfb1, Tgfbr1, Tgfbr3, Tgif2, Thbs3, Thra, Thrap3, Thy1, Tial1, Tiam1, Timd4, Timm22, Timm44, Timp3, Tle1, Tle3, Tlk1, Tln1, Tlx1,
Tlx2, Tmeff1, Tmem127, Tmem135, Tmem143, Tmem26, Tmem37, Tmem38b, Tmem39b, Tmem42, Tmem50a, Tmem54, Tmem63b, Tmem88, Tmem9, Tmie, Tmtc3, Tnfaip6, Tnfrsf10b, Tnfrsf12a, Tnfrsf4, Tnfsf12, Tnnc1, Tnpo2, Tob1,
Tob2, Top2b, Topors, Tpbg, Tpm2, Tpm3, Tpp1, Tradd, Traf4, Trex1, Trim25, Trim27, Trim28, Trim3, Trim32, Trim33, Trim35, Trim46, Trim52, Trim56, Trim63, Trim8, Trip10, Trps1, Tsc1,
Tsc22d1, Tsc22d4, Tspan11, Tspan31, Tspan4, Tssc4, Tst, Ttk, Ttll4, Tub, Tubb2b, Tubb3, Txnip, U2af2, Ubap1, Ubap2, Ubap2l, Ubb, Ubc, Ube2b, Ube2c, Ube2d2a, Ube2d3, Ube2g1, Ube2h,
Ube2i, Ube2j2, Ube2l3, Ube2r2, Ube4b, Ublcp1, Uck2, Ucp2, Ugp2, Uhrf1, Ulk1, Unc119, Unc13a, Unc93b1, Uncx, Upp1, Usp11, Usp22, Usp46, Usp49, Usp9x, Uspl1, Vamp2, Vamp8, Vangl1,
Vasp, Vat1, Vdac1, Vegfa, Vgf, Vim, Vpreb1a, Vps26b, Vsnl1, Wasf1, Wdr13, Wdr26, Wdr45, Wdr6, Wdr75, Wdr77, Wfdc2, Wfikkn2, Wfs1, Wnk4, Wnt10a, Wnt2b, Wnt3, Wnt9a, Wsb1,
Wsb2, Wwc2, Wwox, Wwtr1, Xkr5, Xkr7, Xpo1, Yap1, Ybx2, Yipf5, Ypel4, Ypel5, Yrdc, Ythdf3, Ywhae, Ywhag, Ywhah, Ywhaz, Zbed3, Zbtb26, Zbtb37, Zbtb7a, Zbtb7b, Zc3h11a, Zcchc3,
Zdhhc15, Zfhx2, Zfp1, Zfp3, Zfp36l1, Zfp36l2, Zfpm2, Zfyve1, Zic3, Zic5, Zmym3, Zmynd19, Zscan2
